Paracentral nucleus
Mus musculus, Enrichr library Allen Brain Atlas

Set type: genes expressed above or below the brain average in a brain structure
Resource: http://www.brain-map.org/

Up-regulated or higher (353):
Abhd12b, Acvr2b, Adamts15, Adamts19, Adamts1, Adarb1, Adarb2, Adgra1, Adgrf1, Adgrf5, Adpgk, Adra2b, Afap1, Ager, Agfg1, AIM1, Akap10, Akr1e1, Alpi, Amotl1, Anapc7, Angptl2, Ankrd33, Ankrd34c, Aoc3,
Apbb2, Apol6, Apold1, Arhgap28, Arid5a, Arl3, Arsa, Arsj, Asb9, Atp10a, Atp11a, Atp11c, Avpi1, Awat2, B4galt5, Batf, Bmal1, BOD1L1, Bok, C11ORF57, C12ORF45, C1ORF174, C1ql4, C1qtnf6, C2ORF88,
C9ORF142, Cacna1c, Cacna1g, Cacng5, Capn10, Ccdc134, Ccdc136, Ccm2, Cd3d, Cd44, Cd8b1, Cdh4, Cdkl1, Cdyl, Cemip2, Cenpk, Chrna4, Chrnb2, Chst11, Chst2, CHST6, Chst8, Clmn, Cnksr3, Cntn4,
Col12a1, Col2a1, Col6a6, Colec11, Coro2a, Cpsf3, Creg1, Crybb3, Ctnnd1, Ctrc, Cwh43, Cxcl5, Ddah1, Ddhd1, Cit, Dio1, Dnaaf19, Drd3, Dsg3, Dus4l, Ebi3, Elmo1, Eml1, Eml3, Endou,
Entrep1, Hlf, Epha1, Epha8, Ero1b, Esyt2, Extl3, F2r, Fam110b, Fam20c, Far2, Fem1c, Fgd3, Fgf16, Fhdc1, Flnb, Fn3k, Foxi3, Foxm1, Fras1, Frmd4a, Fryl, Gabra4, Gabrd, Galnt17,
Gbe1, Gbx2, Rgs16, Gdf11, Gdpd5, Gjc1, Gkn2, Glipr2, Gpat2, Gpr12, Gpr153, Gpr4, Grid2ip, Grm1, Gss, Gsto2, Gtf2ird1, Hes3, Hexim1, Hip1r, Hmmr, Hoxa2, Hrh3, Hspbap1, Iah1,
Ifnb1, Ift57, Il15ra, Inpp4b, Inpp5a, Iqce, Irag1, Irf8, Irs2, Itgb1bp1, Iyd, Kcna4, Kcnc2, Kcnj12, Kitl, Klk10, Krt75, L1cam, Lamp2, Lef1, LHFP, Loxl2, Lrrtm1, Lrtm2, Lsm6,
Ly6g6c, Lypd6, Maob, Map3k8, Marco, Megf9, Meox2, Mgst2, Mgst3, Mical2, Mif4gd, Mmp15, Mospd2, Mrgprd, Mrpl51, Mrps28, Ms4a7, Mst1, Mybpc3, Myo1b, Myo5c, Nanos3, Ndor1, Neb, Necab1,
Neil2, Neurl2, Nfatc1, Nherf1, Nhlh2, Nr1d1, Nr2c1, Nr3c1, Nrip3, Ntng1, Oc90, Ogg1, Olr1, Opn3, Oprm1, Or14j1, Or4c3, Or4e2, Or8d4, Osbpl3, Osbpl5, Pakap, Pappa2, Paqr8, Pax1,
Pcdhgc3, Pcsk9, Pde7b, Pdp1, Pepd, Phactr4, Phlpp1, Pirb, Pkmyt1, Plcb4, Plekha7, Plekhg1, Plpp4, Pmvk, Ppard, Ppp2r5d, Ppp4r4, Prc1, Prkcd, Prkch, Prkg2, Prom2, Prox1, Psmc3, Pstpip1,
Ptpn3, Ptpn4, Ptpn7, Rab37, Rab4a, Rabepk, Ramp3, Rasl11a, Rbfox1, Rbm27, Retreg1, Rgs8, Rhbdd3, Rhobtb3, Rhoc, Rims2, Rims3, Rnf220, Rora, Rorb, Rrad, Rreb1, Rtl3, Rxrg, Samd5,
Sash1, Scarf1, Sdk2, Secisbp2l, Septin10, Serpina10, Setd7, Sh3d19, Sh3kbp1, Shc1, Shc3, Shisa6, Shisa9, Shisal1, Slc23a2, Slc25a37, Slc29a1, SLC35E2B, Slc36a2, Slitrk6, Smad2, Snapc5, Snx29, Socs6, Spock3,
Sptlc2, Srgap1, Srxn1, St3gal4, St6galnac1, St6galnac3, Stard6, Synj2, Syt9, Taf1, Tafa4, Tanc1, Tars1, TAS2R13, Tbc1d25, Tbck, Tcf7l2, Tekt5, Tektl1, Tgfb1, Th, Tiam1, Timp3, Tiparp, Tlcd4,
Tln2, Tlr9, Tmem131, Tmem163, Tnnt1, Togaram2, Trim17, Trpc3, Trpm2, Trpm6, Tspan14, Ttc19, Uros, Vangl1, Vsig8, Xrra1, Xylt2, Ybey, Zap70, Zcchc3, Zdhhc11, Zdhhc22, Zfp385b, Zfp423, Zfp467,
Zfp579, Zmat4, Zscan5b

Down-regulated or lower (422):
A4gnt, Aadacl4, Acadsb, Acsm3, Adcy2, Adgra3, Adgrl2, Afdn, Aff4, Agrp, Ahdc1, Alcam, Ankfn1, Ankrd34b, Ano2, Anxa4, Ap1g2, Apoc2, Arnt2, As3mt, Asphd2, Atg9b, Atp10b, Atp13a3, Atp2b4,
Atp6v0a4, Atp8a1, B4galt6, Bach1, Baiap2, Barx1, Baz1a, Bcl2l10, Bdkrb1, Best2, Bhmt, Borcs5, Brd3, Brd8, Bub1, C11ORF96, C12ORF43, C17ORF67, C18ORF54, C19ORF40, C1ORF228, C1qtnf3, C3, C5ar1, C6ORF165,
Cabp7, Cacna1e, Cacna1h, Cadps2, Casp8, Cblc, Ccdc126, Ccdc78, Ccr8, Cdh23, Cdh9, Cdkl4, Cdkn2c, Cdx2, Cep192, Cfi, Chl1, Chst15, Cldn23, Clip4, Cnr1, Cntnap4, Cog8, Col6a1, Col7a1,
Cox17, Cpa1, Cpa3, Creld2, Crhr1, Cripto, Crtac1, Ctss, Ctxn1, Cubn, Cul7, Cxxc4, Cygb, Dcaf17, Dcaf4, Ddx59, Dgkd, Dhrs7, Dlg2, Dlgap2, Dnajb13, Dok5, Dpagt1, Dpm2, Dppa4,
Dpysl4, Ecel1, Egfl6, Eif3k, Endog, Ephx1, Erbb4, Ercc6l, Esr1, Etfb, Faim, Fam76b, Fbln5, Fbn1, Fbxo16, Fgfr1, Fhad1, Fhl5, Flrt3, Fosl2, Frat2, Fundc1, Fuz, Fxyd6, G6pc1,
Gab2, Gabrg1, Gad1, Gad2, Gdf9, Gen1, Get4, Gldn, Glg1, Glis2, Gmds, Gmfb, Gmppa, Gmppb, Gna15, Gnpda2, Gnptab, Golph3l, Golt1a, Gpr171, Gpr85, Gpr87, Gprasp3, Grem2, Grpr,
Grxcr2, Gse1, Gstm4, Guca1b, Hcn1, Hdac7, Hpcal1, Hunk, Ido1, Ids, Ifna4, Ift46, Ift70b, Igsf3, Il16, Il24, Inhbc, Insrr, Ipmk, Iqsec3, Islr, Itfg1, Izumo1r, Izumo3, Kcnc4,
Kcne2, Kcnip1, Kcnv2, KIAA1522, Kifc1, Klhdc8b, Klhl1, Klhl15, Klhl8, Krt34, L3mbtl4, Laptm4b, Layn, Lcn9, Lcorl, Lipc, Lman2l, Lmo2, LOC100129361, LOC100652824, Lpar5, Lrrc8e, Lsm2, Lysmd3, Lztfl1,
Mageh1, Map7d3, Mapre1, Marchf1, Marchf4, Mboat7, Mcm2, Mcrip2, Meis2, Mex3a, MGC50722, Mlc1, Mmp8, Mpp4, Mpped2, Mrap2, Mrpl24, Mrps18c, Msgn1, Mtfp1, Mtfr1, Mthfd2, Muc6, Myo7a, Myoz1,
Ncr1, Negr1, Neu2, Neurl1a, Ngef, Nlrp3, Nmu, Nova1, Nrp2, Nsmce1, Ntng2, Ntrk3, Nudt22, Nufip1, Nup155, Nutf2, Nxn, Olfm4, OR2T8, Or5i1, Osr1, Otor, Oxa1l, Pabpc4, Panx3,
Pard3, Parm1, Pcgf3, Pcgf6, Pcsk1, Pde1a, Pde1c, Pdgfd, Pdzrn3, Pef1, Peg10, Penk, Pfkfb3, Phyhipl, Pipox, Pkp3, Pold3, Pop5, Ppil1, Ppip5k2, Ppp1r14d, Prkaa2, Prkacb, Prmt2, Psenen,
Psmd12, Ptprr, Qpct, Rab34, Rab3b, Rab43, Rabl3, Radil, Rapgef4, Rapgef5, Rasip1, Rassf8, Rbbp8, Rbm4b, Rbmx2, Rbpj, Reln, Rftn1, Rgs10, Rnf213, Rnf41, Rps12, Rps19, Rps20, Rsph14,
Rspo2, Rspo3, Rtl5, Ryr2, Samd4, Sardh, Scg3, Scgb3a1, Scrg1, Sdc4, Sema3d, Sema3f, Sla, SERPINA3, Serpini1, Sgcd, Sgcg, Sgpp1, Shroom2, Ski, Slc16a11, Slc19a2, SLC22A25, Slc22a5, Slc26a8,
Slc27a2, Slc30a10, Slc30a3, Slc32a1, Slc35a4, Slc35f1, Nat2, Slc52a2, Slc5a11, Slc5a3, Slc67a2, Slc6a1, Slc7a14, Slc9a6, Slc9a9, Slit2, Snx17, Acat2, Soat2, Socs5, Sorcs1, Sox14, Spef2, Spns2, Spo11, Srgap3,
Srsf11, Ssbp2, Stk3, Sumo3, Svop, Syn3, Synpr, Taar2, TAS2R7, Terb1, Terf2ip, Tex11, Tgm4, Tle3, Tle4, Tlr6, Tmcc3, Tmed6, Tmem128, Tmem131l, Tmem135, Tmem178, Tmem219, Tmem45a, Tmem91,
Tmprss6, Tmt1b, Tmtc1, Topors, Tpbg, Trappc2l, Trdn, Trerf1, Trhde, Trpc5, Trpc7, Tst, Tstd1, Ttc38, Tulp4, Ube2g2, Ubr1, Ubxn2a, Unc5a, Usp25, Usp51, Vamp4, Vangl2, Vat1l, Vav2,
Vgll4, Washc1, Wdr27, Xirp1, Xtbd1, Ybx2, Zan, Zbtb11, Zdbf2, Zdhhc20, Zdhhc21, Zfand2b, Zfp354a, Zfp474, Zfp608, Zfp711, Zfp82, Zfyve26, Zg16, Zmym1, Zmym4
